Relations of Homo sapiens PRAMEF9 in curated interaction databases, through Pathway Commons

PRAMEF9 interacts with CTU1 (BioGRID) [PMID 33961781]; CTU2 (BioGRID) [PMID 33961781]; CUL2 (BioGRID) [PMID 33961781]; GFER (BioGRID) [PMID 33961781]; MAPK9 (BioGRID) [PMID 33961781]; MOCS1 (BioGRID) [PMID 33961781]; PRAMEF4 (BioGRID) [PMID 33961781]; PRAMEF5 (IntAct/BioGRID) [PMID 26186194, 28514442]; SUPT20H (BioGRID) [PMID 33961781]; SUPT7L (BioGRID) [PMID 33961781]; TAF5L (BioGRID) [PMID 33961781]; TAF9B (BioGRID) [PMID 33961781]; UBE4A (BioGRID) [PMID 33961781].